microRNA set: adenylyltransferase activity
Species: Homo sapiens
Database: miEAA, miRPathDB GO Molecular function mature

microRNAs (1):
- hsa-miR-101-5p
